Organism: Arabidopsis thaliana
Source: Gene Ontology annotations
Aspect: molecular function
Evidence codes: IEA electronic annotation

Genes annotated directly: enables, IEA (7):
AT5G66230, TT5, CHIL, FAP1, FAP2, FAP3, AT5G66220

Further genes annotated to more specific terms (5):
- CPI1 (cyclopropyl isomerase)
- GA1 (Terpenoid cyclases/Protein prenyltransferases superfamily protein)
- MIPS1 (myo-inositol-1-phosphate synthase 1)
- MIPS2 (myo-inositol-1-phosphate synthase 2)
- MIPS3 (myo-inositol-1-phosphate synthase 3)

GO term: intramolecular lyase activity
The catalysis of certain rearrangements of a molecule to break or form a ring.
Identifier: GO:0016872
Parent terms: is a isomerase activity
Child terms with annotated genes: inositol-3-phosphate synthase activity (3); ent-copalyl diphosphate synthase activity (1); chalcone isomerase activity (3); cycloeucalenol cycloisomerase activity (1)
